Transcription factor: Mmp9 (matrix metallopeptidase 9)
Species: Mus musculus
Database: TFLink, small-scale evidence

Targets (2):
- Fos (Fos proto-oncogene, AP-1 transcription factor subunit): inferred by curator [TRRUST]; PMID 23720741, 29087512
- Jun (Jun proto-oncogene, AP-1 transcription factor subunit): inferred by curator [TRRUST]; PMID 23720741, 29087512
